# embryonic tritocerebrum

Organism: Drosophila melanogaster
Source: Alliance of Genome Resources curated wild-type expression

Tritocerebrum of the embryonic brain. It is the most posterior of the three supraesophageal neuromeres. It is part of the intercalary segment.

Genes expressed here (5):
- ems (empty spiracles): (embryonic stage 15, in situ reporter) PMID:11731230; (embryonic stage 15, immunohistochemistry) PMID:11731230
- toy (twin of eyeless): (embryonic stage 14, immunohistochemistry) PMID:11335113; (embryonic stage 16, immunohistochemistry) PMID:11335113; 6 more
- vvl (ventral veins lacking): (embryonic stage 14, immunohistochemistry) PMID:16326080
- ey (eyeless): (embryonic stage 14, immunohistochemistry) PMID:11335113; (embryonic stage 12, immunohistochemistry) PMID:11335113; 6 more
- lab (labial): (embryonic stage 14, in situ reporter) PMID:16326080; (embryonic stage 14, immunohistochemistry) PMID:15172684; 3 more

Identifier: FBbt:00001068
Synonyms: embryonic tritocerebral neuromere; neuromere b3
Parent terms: is a embryonic supraesophageal neuromere; is a tritocerebrum; part of embryonic intercalary segment; part of embryonic central brain
